bmp3
Danio rerio, FishEnrichr library GO Biological Process 2018

Set type: genes annotated to a Gene Ontology biological process

Genes (53):
scfd1 fzd6 adarb1a nkx3 irf6 wnt9a crispld2 nog3 pthlha itga8 zic2a aldh1a2 pbx4 dhrs9 smo kmt2d ece1 sec23b wnt11 hcfc1b polr1a tinagl1 itga5 zic2b bmp2b
pkdccb polr1c auts2a rtn4b ahsa1a gfpt1 wls pmm2 nkx2 alx1 polr1d mmachc sec23a sec24d dcaf7 disp1 pthlhb hacl2 meis1b foxe1 cacna1c tmem165 egr1 alcama kat6a
phf8 dlx5a smchd1
